Relations of Homo sapiens CABP7 in curated interaction databases, through Pathway Commons

CABP7 interacts with EPDR1 (BioGRID) [PMID 33961781]; MTIF3 (IntAct/BioGRID) [PMID 32296183]; MYCN (BioGRID) [PMID 35013218].